# female germ cell nucleus

Organism: Mus musculus
Source: Gene Ontology annotations
Aspect: cellular component
Evidence codes: IDA direct assay

The nucleus of the female germ cell, a reproductive cell in females.

Genes annotated directly (3):
- Coil (coilin): located in, IDA PMID:7768196
- H1f8 (H1.8 linker histone): located in, IDA PMID:11171391
- Lhx8 (LIM homeobox protein 8): located in, IDA (part of oocyte; part of ovary primordial follicle) PMID:18753606; IDA (part of oocyte; part of ovary primary follicle) PMID:18753606; IDA (part of oocyte; part of ovary secondary follicle) PMID:18753606

Further genes annotated to more specific terms (7):
- Oosp2 (oocyte secreted protein 2)
- Wapl (WAPL cohesin release factor)
- Stpg4 (sperm tail PG rich repeat containing 4)
- Marcks (myristoylated alanine rich protein kinase C substrate)
- Aurka (aurora kinase A)
- Gtf2b (general transcription factor IIB)
- Ncapd3 (non-SMC condensin II complex, subunit D3)

Identifier: GO:0001674
Synonyms: female germ-cell nucleus
Parent terms: is a germ cell nucleus
Child terms with annotated genes: germinal vesicle (7)
